Organism: Arabidopsis thaliana
Source: Gene Ontology annotations
Aspect: biological process
Evidence codes: IBA biological aspect of ancestor; IDA direct assay; IEA electronic annotation

Genes annotated directly (3):
- GGH1 (gamma-glutamyl hydrolase 1): acts upstream of or within, IDA PMID:15961386 | involved in, IBA; IEA
- GGH2 (gamma-glutamyl hydrolase 2): acts upstream of or within, IDA PMID:15961386 | involved in, IBA; IEA
- GGH3 (gamma-glutamyl hydrolase 3): involved in, IBA; IEA

Further genes annotated to more specific terms (4):
- DFC (DHFS-FPGS homolog C)
- DFB (DHFS-FPGS homolog B)
- GLA1 (Folylpolyglutamate synthetase family protein)
- DFD (DHFS-FPGS homolog D)

GO term: tetrahydrofolylpolyglutamate metabolic process
The chemical reactions and pathways involving tetrahydrofolylpolyglutamate, a folate derivative comprising tetrahydrofolate attached to a chain of glutamate residues.
Identifier: GO:0046900
Synonyms: tetrahydrofolyl-[Glu](n) metabolic process; tetrahydrofolyl-[Glu](n) metabolism; tetrahydrofolylpolyglutamate metabolism
Parent terms: is a folic acid-containing compound metabolic process
Child terms with annotated genes: tetrahydrofolylpolyglutamate biosynthetic process (4)
